Disease: Leukemic Infiltration
Species: Homo sapiens
Database: DisGeNET, all sources
UMLS: C0162679
Class: Neoplastic Process

Score below 0.1, mostly text-mined (7):
ATN1, RUNX1, RUNX1T1, RAG2, TFRC, VEGFA, MLLT10
